# Reduced prothrombin consumption

Organism: Homo sapiens
Source: Human Phenotype Ontology gene annotations

The prothrombin consumption test measures the formation of intrinsic thromboplastin by determining the residual serum prothrombin after blood clotting is complete. If there is a defect in the process, less prothrombin will be converted to thrombin than normal (less prothrombin is consumed). This test may be abnormal with conditions including deficiency of factors VIII or IX, with circulating anticoagulants, thrombocytopenia.

Genes with this phenotype in their diseases (1):
- GFI1B (growth factor independent 1B transcriptional repressor): platelet-type bleeding disorder 17 (OMIM:187900)

Identifier: HP:0003337
Synonyms: Poor prothrombin consumption
Parent terms: is a Abnormality of prothrombin
